negative regulation of neuron migration (GO:2001223)
Homo sapiens, miEAA, GO Annotations indirect mature

microRNAs (97):
- hsa-miR-3194-5p
- hsa-miR-466
- hsa-let-7b-5p
- hsa-miR-1277-5p
- hsa-miR-5588-3p
- hsa-miR-29a-5p
- hsa-miR-4789-5p
- hsa-miR-4667-3p
- hsa-miR-1228-3p
- hsa-miR-4537
- hsa-miR-455-3p
- hsa-miR-410-5p
- hsa-miR-4691-3p
- hsa-miR-6755-5p
- hsa-miR-2681-3p
- hsa-let-7d-5p
- hsa-miR-6512-3p
- hsa-miR-6807-5p
- hsa-miR-335-5p
- hsa-miR-767-5p
- hsa-miR-6867-5p
- hsa-miR-4300
- hsa-miR-329-3p
- hsa-miR-490-5p
- hsa-miR-5591-5p
- hsa-miR-4308
- hsa-miR-5011-5p
- hsa-miR-2114-5p
- hsa-miR-6720-5p
- hsa-miR-6834-5p
- hsa-miR-3662
- hsa-miR-3688-3p
- hsa-miR-6827-5p
- hsa-miR-6090
- hsa-miR-6769a-3p
- hsa-miR-382-5p
- hsa-miR-4662a-5p
- hsa-miR-3160-3p
- hsa-miR-642a-5p
- hsa-miR-4672
- hsa-miR-125a-5p
- hsa-miR-204-3p
- hsa-miR-29b-3p
- hsa-miR-362-3p
- hsa-miR-29c-3p
- hsa-miR-600
- hsa-miR-216b-3p
- hsa-miR-214-3p
- hsa-miR-143-3p
- hsa-miR-223-5p
- hsa-miR-758-5p
- hsa-miR-526b-5p
- hsa-miR-4323
- hsa-miR-7152-3p
- hsa-miR-1226-5p
- hsa-miR-3941
- hsa-miR-3192-5p
- hsa-miR-29a-3p
- hsa-miR-4765
- hsa-miR-920
- hsa-miR-6506-5p
- hsa-miR-6791-5p
- hsa-miR-6849-3p
- hsa-miR-1236-5p
- hsa-miR-1298-3p
- hsa-miR-323b-5p
- hsa-miR-511-3p
- hsa-miR-8077
- hsa-miR-190a-3p
- hsa-miR-218-1-3p
- hsa-miR-4314
- hsa-miR-27b-3p
- hsa-miR-6726-5p
- hsa-miR-3943
- hsa-miR-98-5p
- hsa-miR-191-5p
- hsa-miR-6804-5p
- hsa-miR-186-5p
- hsa-miR-4778-3p
- hsa-miR-494-5p
- hsa-miR-574-5p
- hsa-miR-6858-3p
- hsa-miR-7-5p
- hsa-miR-8485
- hsa-miR-605-5p
- hsa-miR-544a
- hsa-miR-619-5p
- hsa-miR-5580-3p
- hsa-miR-603
- hsa-miR-4292
- hsa-miR-3133
- hsa-miR-4646-5p
- hsa-miR-1470
- hsa-miR-6734-5p
- hsa-miR-5093
- hsa-miR-29b-1-5p
- hsa-miR-4661-3p
